Disease: diabetes mellitus (part 2 of 2)
Species: Caenorhabditis elegans
Database: Alliance of Genome Resources disease annotations
Description: A glucose metabolism disease that is characterized by chronic hyperglycaemia with disturbances of carbohydrate, fat and protein metabolism resulting from defects in insulin secretion, insulin action, or both.
Identifier: DOID:9351
Synonyms: diabetes
Parent terms: is a endocrine system disease; is a glucose metabolism disease
Child terms with annotated genes: Donohue syndrome (1); maturity-onset diabetes of the young (15); microcephaly, epilepsy, and diabetes syndrome (2); thiamine-responsive megaloblastic anemia syndrome (3); pancreatic hypoplasia-diabetes-congenital heart disease syndrome (1); gestational diabetes (74); prediabetes syndrome (10); neonatal diabetes mellitus (7); Diabetes Complications (124); type 2 diabetes mellitus (450); type 1 diabetes mellitus (164)
Evidence codes: IEA electronic annotation; IMP mutant phenotype

Associated genes, continued:
- tag-290: marker via orthology, IEA based on TFPI (Hsa)
- guk-1: marker via orthology, IEA based on Guk1 (Rno)
- hrpk-1: implicated via orthology, IEA based on Hnrnpk (Rno)
- plc-3 (1-phosphatidylinositol 4,5-bisphosphate phosphodiesterase gamma plc-3): marker via orthology, IEA based on Plcg1 (Rno)
- gln-2: marker via orthology, IEA based on Glul (Rno)
- hda-1: marker via orthology, IEA based on Hdac1 (Rno), Hdac2 (Rno)
- nhr-64: marker via orthology, IEA based on Hnf4a (Rno)
- nkb-1: marker via orthology, IEA based on Atp4b (Rno)
- C27A7.3: marker via orthology, IEA based on Enpp2 (Rno) | implicated via orthology, IEA based on ENPP1 (Hsa)
- cyp-33D1: implicated via orthology, IEA based on CYP2C9 (Hsa)
- aap-1: marker via orthology, IEA based on Pik3r1 (Rno)
- cyp-34A5: implicated via orthology, IEA based on CYP2C9 (Hsa) | marker via orthology, IEA based on Cyp2b1 (Rno), Cyp2e1 (Rno)
- unc-104 (Kinesin-like protein unc-104): marker via orthology, IEA based on Kif1a (Rno)
- dhod-1 (Dihydroorotate dehydrogenase (quinone), mitochondrial): marker via orthology, IEA based on Dhodh (Rno)
- ctl-3: marker via orthology, IEA based on Cat (Rno)
- bec-1: marker via orthology, IEA based on Becn1 (Rno)
- acs-13: marker via orthology, IEA based on Acsl6 (Rno)
- dop-1: marker via orthology, IEA based on Drd1 (Rno)
- stg-1: marker via orthology, IEA based on Cacng4 (Rno)
- irk-3: implicated via orthology, IEA based on KCNJ11 (Hsa) | marker via orthology, IEA based on Kcnj11 (Rno)
- cyp-33A1: implicated via orthology, IEA based on CYP2C9 (Hsa) | marker via orthology, IEA based on Cyp2b1 (Rno), Cyp2e1 (Rno)
- gly-17 (GLYcosylation related): implicated via orthology, IEA based on Gcnt1 (Rno)
- H14N18.4: marker via orthology, IEA based on GGT1 (Hsa), Ggt1 (Rno)
- tin-44: marker via orthology, IEA based on Timm44 (Rno)
- C07D8.6: marker via orthology, IEA based on Akr1b1 (Rno)
- pgp-1: marker via orthology, IEA based on Abcb1b (Rno) | implicated via orthology, IEA based on Abcb1b (Rno), Abcb4 (Rno)
- lrp-2 (EGF-like domain-containing protein): implicated via orthology, IEA based on Lrp1 (Rno)
- wht-3: marker via orthology, IEA based on Abcg2 (Rno)
- lrp-1: marker via orthology, IEA based on Lrp2 (Rno)
- nhr-114: marker via orthology, IEA based on Nr1h3 (Rno)
- cpr-9: marker via orthology, IEA based on Ctsb (Rno) | implicated via orthology, IEA based on CTSB (Hsa)
- cyp-33C1: implicated via orthology, IEA based on CYP2C9 (Hsa) | marker via orthology, IEA based on Cyp2b1 (Rno), Cyp2e1 (Rno)
- cyp-14A5 (CYtochrome P450 family): marker via orthology, IEA based on Cyp2b1 (Rno), Cyp2e1 (Rno)
- scav-1: marker via orthology, IEA based on Cd36 (Rno)
- cpr-2: implicated via orthology, IEA based on CTSB (Hsa) | marker via orthology, IEA based on Ctsb (Rno)
- enpp-1: implicated via orthology, IEA based on ENPP1 (Hsa) | marker via orthology, IEA based on Enpp2 (Rno)
- csq-1: marker via orthology, IEA based on Casq1 (Rno)
- dhrr-1: implicated via orthology, IEA based on Glp1r (Rno) | marker via orthology, IEA based on Gipr (Rno)
- nhr-35: marker via orthology, IEA based on Hnf4a (Rno)
- F53H8.3: marker via orthology, IEA based on SLC2A1 (Hsa), SLC2A3 (Hsa), Slc2a1 (Rno), Slc2a3 (Rno)
- tpi-1: marker via orthology, IEA based on Tpi1 (Rno)
- ercc-1: marker via orthology, IEA based on Ercc1 (Rno)
- acsd-1: implicated via orthology, IEA based on Acmsd (Rno)
- K05F1.6 (Major facilitator superfamily (MFS) profile domain-containing protein): marker via orthology, IEA based on Slc22a2 (Rno) | implicated via orthology, IEA based on Slc22a1 (Rno)
- xpf-1 (DNA repair endonuclease XPF): marker via orthology, IEA based on Ercc4 (Rno)
- nhr-188 (Nuclear Hormone Receptor family): marker via orthology, IEA based on Nr1h4 (Rno)
- let-756: marker via orthology, IEA based on Fgf2 (Rno)
- acs-4: marker via orthology, IEA based on Acsl3 (Rno)
- ncx-2: marker via orthology, IEA based on Slc8a1 (Rno)
- Y55F3BR.2: marker via orthology, IEA based on TFPI (Hsa)
- zoo-1: marker via orthology, IEA based on Tjp1 (Rno)
- trp-2: marker via orthology, IEA based on Trpc1 (Rno)
- ugt-34: marker via orthology, IEA based on Ugt2b1 (Rno)
- anmt-3 (Nicotinamide N-methyltransferase-like): marker via orthology, IEA based on Pnmt (Rno)
- slo-1: marker via orthology, IEA based on Kcnma1 (Rno)
- hmgs-1: marker via orthology, IEA based on Hmgcs1 (Rno), Hmgcs2 (Rno)
- let-23: marker via orthology, IEA based on EGFR (Hsa) | implicated via orthology, IEA based on Egfr (Rno)
- lec-7 (putative galaptin lec-7): marker via orthology, IEA based on Lgals3 (Rno)
- cyp-35A2: marker via orthology, IEA based on Cyp2b1 (Rno), Cyp2e1 (Rno) | implicated via orthology, IEA based on CYP2C9 (Hsa)
- ifa-3: marker via orthology, IEA based on Nefh (Rno)
- cyp-35A5: marker via orthology, IEA based on Cyp2b1 (Rno), Cyp2e1 (Rno) | implicated via orthology, IEA based on CYP2C9 (Hsa)
- dhs-12: marker via orthology, IEA based on Cbr1 (Rno)
- F11E6.8 (Protein kinase domain-containing protein;Serine-threonine/tyrosine-protein kinase catalytic domain-containing protein): marker via orthology, IEA based on Met (Rno)
- ugt-13 (glucuronosyltransferase): marker via orthology, IEA based on Ugt2b1 (Rno)
- let-60: marker via orthology, IEA based on Hras (Rno)
- scav-5: marker via orthology, IEA based on Cd36 (Rno)
- cpr-6: implicated via orthology, IEA based on CTSB (Hsa) | marker via orthology, IEA based on Ctsb (Rno)
- skpo-2: marker via orthology, IEA based on Mpo (Rno)
- npr-16: marker via orthology, IEA based on Sstr1 (Rno)
- pgp-2: marker via orthology, IEA based on Abcb1b (Rno) | implicated via orthology, IEA based on Abcb1b (Rno), Abcb4 (Rno)
- ugt-22 (UDP-glucuronosyltransferase): marker via orthology, IEA based on Ugt2b1 (Rno)
- cyp-34A1 (CYtochrome P450 family): implicated via orthology, IEA based on CYP2C9 (Hsa) | marker via orthology, IEA based on Cyp2b1 (Rno), Cyp2e1 (Rno)
- cpr-4 (Cathepsin B-like cysteine proteinase 4): marker via orthology, IEA based on Ctsb (Rno) | implicated via orthology, IEA based on CTSB (Hsa)
- pkc-2: marker via orthology, IEA based on Prkcb (Rno)
- aak-2: implicated via orthology, IEA based on Prkaa1 (Rno) | marker via orthology, IEA based on Prkaa2 (Rno)
- ugt-44: marker via orthology, IEA based on Ugt2b1 (Rno)
- ugt-19: marker via orthology, IEA based on Ugt2b1 (Rno)
- npr-12: marker via orthology, IEA based on Npy1r (Rno)
- mrp-2: marker via orthology, IEA based on Abcc2 (Rno), Abcc3 (Rno)
- cyp-33E2: marker via orthology, IEA based on Cyp2b1 (Rno), Cyp2e1 (Rno) | implicated via orthology, IEA based on CYP2C9 (Hsa)
- npr-11: marker via orthology, IEA based on Npy1r (Rno)
- polg-1: marker via orthology, IEA based on Polg (Rno)
- sma-2: marker via orthology, IEA based on Smad1 (Rno)
- ugt-18: marker via orthology, IEA based on Ugt2b1 (Rno)
- mrp-7: marker via orthology, IEA based on Abcc2 (Rno)
- pgp-8: marker via orthology, IEA based on Abcb1b (Rno) | implicated via orthology, IEA based on Abcb1b (Rno), Abcb4 (Rno)
- ugt-15: marker via orthology, IEA based on Ugt2b1 (Rno)
- unc-25: implicated via orthology, IEA based on Gad1 (Rno)
- ugt-12: marker via orthology, IEA based on Ugt2b1 (Rno)
- F44E7.4: marker via orthology, IEA based on Ide (Rno)
- aldo-1: marker via orthology, IEA based on Aldob (Rno)
- fzo-1: marker via orthology, IEA based on Mfn2 (Rno)
- ifa-1: marker via orthology, IEA based on Nefh (Rno)
- cyp-34A8: implicated via orthology, IEA based on CYP2C9 (Hsa) | marker via orthology, IEA based on Cyp2b1 (Rno), Cyp2e1 (Rno)
- adsl-1: marker via orthology, IEA based on Adsl (Rno)
- srdf-2.1: marker via orthology, IEA based on Srd5a2 (Rno)
- K08F9.1: marker via orthology, IEA based on SLC2A1 (Hsa), SLC2A3 (Hsa)
- poml-3: implicated via orthology, IEA based on PON1 (Hsa)
- lbp-6: marker via orthology, IEA based on Fabp3 (Rno), Fabp4 (Rno)
- gst-10: marker via orthology, IEA based on Gsta4 (Rno) | implicated via orthology, IEA based on GSTM1 (Hsa)
- pbs-1 (Proteasome subunit beta): marker via orthology, IEA based on Psmb9 (Rno)
- pgp-7: marker via orthology, IEA based on Abcb1b (Rno) | implicated via orthology, IEA based on Abcb1b (Rno), Abcb4 (Rno)
- let-805: marker via orthology, IEA based on FN1 (Hsa)
- glb-14: implicated via orthology, IEA based on HBB (Hsa)
- lpin-1: marker via orthology, IEA based on Lpin1 (Rno)
- egl-3: marker via orthology, IEA based on Pcsk2 (Rno)
- paqr-2: implicated via orthology, IEA based on Adipor2 (Rno)
- ugt-66: marker via orthology, IEA based on Ugt2b1 (Rno)
- hda-3: marker via orthology, IEA based on Hdac1 (Rno), Hdac2 (Rno)
- B0272.3: marker via orthology, IEA based on Hadh (Rno)
- klo-1: implicated via orthology, IEA based on Lct (Rno)
- wht-8: marker via orthology, IEA based on Abcg2 (Rno)
- poml-2: implicated via orthology, IEA based on PON1 (Hsa)
- sod-3: marker via orthology, IEA based on Sod2 (Rno)
- cyb-2.2: marker via orthology, IEA based on Ccnb1 (Rno)
- nuo-2: marker via orthology, IEA based on Ndufs3 (Rno)
- daf-2: implicated via orthology, IEA based on INSR (Hsa), InR (Dme), Insr (Rno) | implicated, IMP (e1370) PMID:35729173 | marker via orthology, IEA based on IGF1R (Hsa), Igf1r (Rno), Insr (Rno); IEA based on Insr (Rno)
- gsk-3: marker via orthology, IEA based on Gsk3a (Rno)
- cat-4: marker via orthology, IEA based on Gch1 (Rno)
- nduf-2.2: marker via orthology, IEA based on Ndufs2 (Rno)
- ser-1: marker via orthology, IEA based on Htr2a (Rno)
- ugt-29: marker via orthology, IEA based on Ugt2b1 (Rno)
- prmn-1: implicated via orthology, IEA based on Prom1 (Rno)
- wht-6: marker via orthology, IEA based on Abcg2 (Rno)
- hsp-90: marker via orthology, IEA based on Hsp90aa1 (Rno)
- Y38H6C.8 (C-type lectin domain-containing protein): implicated via orthology, IEA based on Reg1a (Rno)
- nkb-3: marker via orthology, IEA based on Atp4b (Rno)
- ptl-1: implicated via orthology, IEA based on Mapt (Rno)
- scav-3: marker via orthology, IEA based on Cd36 (Rno)
- cat-2: marker via orthology, IEA based on Th (Rno)
- shk-1: marker via orthology, IEA based on Kcna2 (Rno), Kcna5 (Rno)
- skpo-1: marker via orthology, IEA based on Mpo (Rno)
- ugt-20: marker via orthology, IEA based on Ugt2b1 (Rno)
- ifta-1: marker via orthology, IEA based on Wdr35 (Rno)
- gta-1: implicated via orthology, IEA based on Abat (Rno)
- gly-1 (Core-2/I-Branching enzyme): implicated via orthology, IEA based on Gcnt1 (Rno)
- hprt-1: marker via orthology, IEA based on Hprt1 (Rno)
- grk-1: marker via orthology, IEA based on Grk1 (Rno)
- pde-3: marker via orthology, IEA based on Pde3a (Rno)
- nhr-274: marker via orthology, IEA based on Nr1h3 (Rno)
- clpr-1: marker via orthology, IEA based on Capn10 (Rno)
- bcmo-2: marker via orthology, IEA based on Rpe65 (Rno)
- ric-19: implicated via orthology, IEA based on Ica1 (Rno)
- ugt-27: marker via orthology, IEA based on Ugt2b1 (Rno)
- C28F5.4: marker via orthology, IEA based on Ide (Rno)
- gas-1: marker via orthology, IEA based on Ndufs2 (Rno)
- Y94H6A.7: implicated via orthology, IEA based on ACP1 (Hsa)
- pygl-1: implicated via orthology, IEA based on Pygm (Rno)
- pkc-3: marker via orthology, IEA based on Prkci (Rno)
- cyp-33D3: implicated via orthology, IEA based on CYP2C9 (Hsa)
- W07B8.4 (Peptidase C1A papain C-terminal domain-containing protein): implicated via orthology, IEA based on CTSB (Hsa) | marker via orthology, IEA based on Ctsb (Rno)
- ZK697.14: marker via orthology, IEA based on Cbr1 (Rno)
- cyp-33C9: marker via orthology, IEA based on Cyp2b1 (Rno), Cyp2e1 (Rno) | implicated via orthology, IEA based on CYP2C9 (Hsa)
- mec-6: implicated via orthology, IEA based on PON1 (Hsa)
- dnj-7: implicated via orthology, IEA based on DNAJC3 (Hsa)
- gpx-3: marker via orthology, IEA based on Gpx1 (Rno), Gpx3 (Rno) | implicated via orthology, IEA based on Gpx3 (Rno)
- cit-1.1: marker via orthology, IEA based on Ccnt1 (Rno)
- ugt-50: marker via orthology, IEA based on Ugt2b1 (Rno)
- akt-1: marker via orthology, IEA based on Akt1 (Rno)
- egl-4: marker via orthology, IEA based on Prkg1 (Rno)
- mpk-1: marker via orthology, IEA based on Mapk1 (Rno) | implicated via orthology, IEA based on Mapk1 (Rno), Mapk3 (Rno)
- poml-4: implicated via orthology, IEA based on PON1 (Hsa)
- maf-1 (Neural retina-specific leucine zipper protein): marker via orthology, IEA based on Mafa (Rno)
- zig-3: implicated via orthology, IEA based on ImpL2 (Dme)
- trx-2: marker via orthology, IEA based on Txn2 (Rno)
- W03G11.3: marker via orthology, IEA based on FUCA1 (Hsa)
- fat-5: marker via orthology, IEA based on Scd (Rno)
- hsp-60: marker via orthology, IEA based on Hspd1 (Rno)
- nhr-253: marker via orthology, IEA based on Nr1h4 (Rno)
- hxk-1: implicated via orthology, IEA based on GCK (Hsa), Gck (Rno)
- slc-28.1: implicated via orthology, IEA based on Slc28a2 (Rno), Slc28a3 (Rno)
- cbs-2: marker via orthology, IEA based on Cbs (Rno)
- sca-1: marker via orthology, IEA based on Atp2a1 (Rno), Atp2a2 (Rno), Atp2a3 (Rno) | implicated via orthology, IEA based on Atp2a2 (Rno)
- trx-4: marker via orthology, IEA based on Txn1 (Rno)
- gln-3: marker via orthology, IEA based on Glul (Rno)
- sod-1: marker via orthology, IEA based on Sod1 (Rno)
- lec-8: marker via orthology, IEA based on Lgals3 (Rno)
- cyp-23A1: marker via orthology, IEA based on Cyp2b1 (Rno), Cyp2e1 (Rno) | implicated via orthology, IEA based on CYP2C9 (Hsa)
- unc-105: marker via orthology, IEA based on Scnn1a (Rno), Scnn1b (Rno), Scnn1g (Rno)
- del-4: marker via orthology, IEA based on Scnn1a (Rno), Scnn1b (Rno), Scnn1g (Rno)
- nmr-1: marker via orthology, IEA based on Grin1 (Rno)
- hif-1: marker via orthology, IEA based on Hif1a (Rno)
- F15E6.6: marker via orthology, IEA based on Xdh (Rno)
- daf-16: marker via orthology, IEA based on Foxo3 (Rno) | implicated, IMP (mu86) PMID:35729173
- cyp-29A3: marker via orthology, IEA based on Cyp19a1 (Rno)
- tbh-1: marker via orthology, IEA based on Dbh (Rno)
- akt-2: marker via orthology, IEA based on Akt1 (Rno)
- clec-150: implicated via orthology, IEA based on Reg1a (Rno)
- pfas-1 (putative phosphoribosylformylglycinamidine synthase): marker via orthology, IEA based on Pfas (Rno)
- mboa-1: implicated via orthology, IEA based on Soat2 (Rno)
- csp-3: marker via orthology, IEA based on Casp8 (Rno)
- cit-1.2: marker via orthology, IEA based on Ccnt1 (Rno)
- asm-1: implicated via orthology, IEA based on Smpd1 (Rno)
- pgp-6: implicated via orthology, IEA based on Abcb1b (Rno), Abcb4 (Rno) | marker via orthology, IEA based on Abcb1b (Rno)
- Y37A1A.3: marker via orthology, IEA based on Slc2a1 (Rno), Slc2a3 (Rno)
- cyp-33E1: implicated via orthology, IEA based on CYP2C9 (Hsa) | marker via orthology, IEA based on Cyp2b1 (Rno), Cyp2e1 (Rno)
- twnk-1: marker via orthology, IEA based on Twnk (Rno)
- skn-1: marker via orthology, IEA based on Nfe2l2 (Rno)
- gspd-1: marker via orthology, IEA based on G6pd (Rno) | implicated via orthology, IEA based on G6PD (Hsa)
- eef-2 (Elongation factor 2): marker via orthology, IEA based on Eef2 (Rno)
- ugt-57: marker via orthology, IEA based on Ugt2b1 (Rno)
- C35A11.4 (Major facilitator superfamily (MFS) profile domain-containing protein): marker via orthology, IEA based on SLC2A1 (Hsa), SLC2A3 (Hsa), Slc2a1 (Rno), Slc2a3 (Rno)
- mxl-3: implicated, IMP (ok1947) PMID:29113111
- F02D8.4: marker via orthology, IEA based on CPB2 (Hsa)
- cpr-5: implicated via orthology, IEA based on CTSB (Hsa) | marker via orthology, IEA based on Ctsb (Rno)
- crtc-1: implicated via orthology, IEA based on Crtc2 (Rno)
- zmp-2 (Matrix metalloproteinase-B): marker via orthology, IEA based on Mmp9 (Rno)
- Y39G8B.1: marker via orthology, IEA based on Akr1b1 (Rno)
- pat-3 (Integrin beta pat-3): marker via orthology, IEA based on Itgb1 (Rno), Itgb3 (Rno)
- mthf-1: implicated via orthology, IEA based on MTHFR (Hsa) | marker via orthology, IEA based on Mthfr (Rno)
- cyp-34A10: marker via orthology, IEA based on Cyp2b1 (Rno), Cyp2e1 (Rno) | implicated via orthology, IEA based on CYP2C9 (Hsa)
- atg-7 (Ubiquitin-like modifier-activating enzyme ATG7): marker via orthology, IEA based on Atg7 (Rno)
- sbp-1: marker via orthology, IEA based on Srebf1 (Rno)
- unc-68: implicated via orthology, IEA based on Ryr2 (Rno)
- atp-4: marker via orthology, IEA based on Atp5pf (Rno)
- cts-1: marker via orthology, IEA based on Cs (Rno)
- cav-1: marker via orthology, IEA based on Cav1 (Rno)
- scav-6: marker via orthology, IEA based on Cd36 (Rno)
- F59F5.3: marker via orthology, IEA based on Csf1r (Rno), Pdgfrb (Rno) | implicated via orthology, IEA based on CSF1R (Hsa)
- zmp-6: marker via orthology, IEA based on MMP10 (Hsa), MMP3 (Hsa), Mmp1 (Rno)
- W02F12.4: marker via orthology, IEA based on Trex2 (Rno)
- gln-1: marker via orthology, IEA based on Glul (Rno)
- tig-2: implicated via orthology, IEA based on gbb (Dme)
- pck-2: implicated via orthology, IEA based on Pck1 (Rno)
- nhr-189: marker via orthology, IEA based on Nr1h4 (Rno)
- xdh-1: marker via orthology, IEA based on Xdh (Rno)
- cyp-34A7: marker via orthology, IEA based on Cyp2b1 (Rno), Cyp2e1 (Rno) | implicated via orthology, IEA based on CYP2C9 (Hsa)
- ncr-1: marker via orthology, IEA based on Npc1l1 (Rno)
- cyp-33C8: implicated via orthology, IEA based on CYP2C9 (Hsa) | marker via orthology, IEA based on Cyp2b1 (Rno), Cyp2e1 (Rno)
- obr-1: implicated via orthology, IEA based on Osbp (Rno)
- ppat-1: marker via orthology, IEA based on Ppat (Rno)
- cyp-35D1: marker via orthology, IEA based on Cyp2b1 (Rno), Cyp2e1 (Rno) | implicated via orthology, IEA based on CYP2C9 (Hsa)
- abch-1: marker via orthology, IEA based on Abcg5 (Rno)
- clpr-3: marker via orthology, IEA based on Capn10 (Rno)
- set-4 (Histone-lysine N-methyltransferase Suv4-20): marker via orthology, IEA based on Kmt5c (Rno)
- fat-6 (Delta(9)-fatty-acid desaturase fat-6): marker via orthology, IEA based on Scd (Rno)
- ptpn-22: implicated via orthology, IEA based on PTPN22 (Hsa)
- trxr-2: marker via orthology, IEA based on Txnrd2 (Rno)
- ugt-48: marker via orthology, IEA based on Ugt2b1 (Rno)
- gpd-3: marker via orthology, IEA based on Gapdh (Rno)
- srp-7 (Serpin domain-containing protein): implicated via orthology, IEA based on Serpinc1 (Rno)
- hrpa-1: marker via orthology, IEA based on Hnrnpa2b1 (Rno)
- cyp-33C2: marker via orthology, IEA based on Cyp2b1 (Rno), Cyp2e1 (Rno) | implicated via orthology, IEA based on CYP2C9 (Hsa)
- lev-9: marker via orthology, IEA based on APOH (Hsa)
- acn-1: marker via orthology, IEA based on Ace (Rno), Ace2 (Rno)
- gfat-1: marker via orthology, IEA based on Gfpt1 (Rno)
- dop-4: marker via orthology, IEA based on Adra1a (Rno)
- F16F9.1 (LITAF domain-containing protein): marker via orthology, IEA based on Litaf (Rno)
- cpl-1: marker via orthology, IEA based on Ctsl (Rno)

Further genes annotated to more specific terms (218):
aco-1, cisd-1, unc-64, chil-2, haf-8, chil-13, asd-1, rom-5, sgn-1, ubh-3, jnk-1, cnd-1, C01G5.5, lin-12, dct-1, piki-1, rheb-1, F56A4.3, octr-1, ric-4, snt-4, cest-2.3, adm-4, chil-23, F56A4.4,
apl-1, fem-1, nhr-247, aha-1, tbp-1, let-92, src-1, egl-21, mpst-2, rsp-1, abt-2, trpa-1, slt-1, F46H5.4, chil-8, chil-15, unc-55, disl-2, dop-3, pat-2, parp-1, rsp-2, eif-3.F, W09G3.8, T15B7.1,
mca-3, ocr-3, paf-2, T22B7.4, R12E2.13, seb-3, clec-86, aqp-7, aqp-1, stdh-2, gst-1, scav-2, stdh-1, ran-4, mca-1, tra-1, age-1, C32D5.12, ceh-17, smf-1, ifc-1, lgg-2, gop-1, hda-2, ocr-1,
vab-3, cest-35.2, lmn-1, snt-6, pdr-1, pmk-2, gpdh-3, gsp-4, seip-1, chil-11, vps-26, cdk-7, calu-1, stdh-4, pmk-1, cmd-1, hel-1, cdk-4, mbd-2, nucb-1, W01C8.5, aex-3, F38B2.4, W03F9.4, sphk-1,
tsp-7, oga-1, sax-3, F49B2.6, nhr-208, C32B5.7, Y45G12C.3, cht-1, fox-1, chil-18, aqp-3, cdf-2, mpst-6, ocr-4, hosl-1, cor-1, gsp-3, ins-1, chil-17, K07A1.10, mca-2, gst-25, abts-1, pha-2, hmp-1,
ztf-14, ifb-2, daf-4, stdh-3, mml-1, jip-1, hsp-110, lagr-1, sdn-1, C32F10.8, smf-3, cpi-1, Y17G9B.8, timp-1, folt-2, ocr-2, osm-9, drp-1, paf-1, src-2, H18N23.2, lsl-1, rnt-1, haf-7, Y50E8A.6,
imph-1, rsks-1, glp-1, kin-32, sdhb-1, alh-5, aqp-8, ubh-2, ost-1, F53F1.2, ncam-1, fce-1, ulp-1, hyl-1, pik-1, itr-1, lsd-1, sorb-1, aqp-2, rsr-1, mpst-3, Y52B11A.4, bcl-11, dgn-2, dpf-1,
ran-1, alh-1, frh-1, gsp-2, sli-1, W08F4.3, folt-3, smf-2, chil-24, sqv-6, K08B4.7, mua-6, acy-4, him-1, hxk-2, mpst-7, cat-1, pkc-1, dgn-1, mpst-4, egl-19, cpt-1, mpst-1, abts-4, spr-5,
gst-41, gon-1, pek-1, poml-1, ubh-1, mif-1, ngn-1, F32D8.14, cpi-2, hyl-2, mpst-5, lim-7, vav-1, hsp-1, sma-4, alh-2, arr-1, kqt-3
